Gene set: High Grade Intraepithelial Neoplasia
Species: Homo sapiens
Database: Enrichr library DisGeNET
Set type: genes associated with a disease
Resource: https://www.disgenet.org

Genes (19):
SLC2A5, ERBB2, MYC, CDKN2A, GRB7, NCOA3, SLC2A1, TCF4, TP53, ADH1B, G0S2, ANIB1, IVL, ALDH2, SLC39A6, BRAF, KRAS, CSTA, DPEP1
